# phosphorus-oxygen lyase activity

Organism: Danio rerio
Source: Gene Ontology annotations
Aspect: molecular function
Evidence codes: IEA electronic annotation

Catalysis of the cleavage of a phosphorus-oxygen bond by other means than by hydrolysis or oxidation, or conversely adding a group to a double bond.

Genes annotated directly: enables, IEA (25):
- si:ch211-132f19.7 (si:ch211-132f19.7)
- gucy2g (guanylate cyclase 2g)
- adcy6b (adenylate cyclase 6b)
- gucy2cb (guanylate cyclase 2Cb)
- adcy7 (adenylate cyclase 7)
- adcy1b (adenylate cyclase 1b)
- adcy3b (adenylate cyclase 3b)
- adcy9a (adenylate cyclase 9a)
- gucy2ca (guanylate cyclase 2Ca)
- adcy2a (adenylate cyclase 2a)
- npr2 (natriuretic peptide receptor 2)
- npr1a (natriuretic peptide receptor 1a)
- si:dkey-37g12.1 (si:dkey-37g12.1)
- adcy2b (adenylate cyclase 2b (brain))
- gucy2f (guanylate cyclase 2F, retinal)
- adcy3a (adenylate cyclase 3a)
- adcy9b (adenylate cyclase 9b)
- gucy2d (guanylate cyclase 2D, retinal)
- gucy1a2 (guanylate cyclase 1 soluble subunit alpha 2)
- gc2 (guanylyl cyclase 2)
- si:cabz01112025.1 (si:cabz01112025.1)
- npr1b (natriuretic peptide receptor 1b)
- gucy1b2 (guanylate cyclase 1, soluble, beta 2)
- adcy6a (adenylate cyclase 6a)
- adcy5 (adenylate cyclase 5)

Further genes annotated to more specific terms (8):
ccdc18, mocs1, rnaset2, rnaset2l, si:dkey-152b24.7, si:dkey-206f10.1, si:dkey-266f7.9, tsen34

Identifier: GO:0016849
Parent terms: is a lyase activity
Child terms with annotated genes: tRNA-intron lyase activity (1); adenylate cyclase activity (14); guanylate cyclase activity (13); phosphatidylinositol diacylglycerol-lyase activity (2); ribonuclease T2 activity (2); cyclic pyranopterin monophosphate synthase activity (1)
